GRK7 (G protein-coupled receptor kinase 7)
Homo sapiens, KEA3, PhosphoSitePlus 2021 library

Content: substrates from PhosphoSitePlus

Substrates (1):
OCLN
